# ZNF274

Organism: Homo sapiens
Source: miEAA, TransmiR Transcription factors precursor

microRNAs (12):
hsa-mir-6807 hsa-mir-486-1 hsa-mir-4732 hsa-mir-4485 hsa-mir-451a hsa-mir-6741 hsa-mir-144 hsa-mir-4273 hsa-mir-10396a hsa-mir-12136 hsa-mir-663a hsa-mir-3648-2
